Organism: Mus musculus
Source: miEAA, GO Annotations indirect mature

microRNAs (39):
mmu-let-7b-5p mmu-miR-101a-3p mmu-miR-101b-3p mmu-miR-1192 mmu-miR-124-3p mmu-miR-134-5p mmu-miR-144-3p mmu-miR-146a-5p mmu-miR-148a-3p mmu-miR-19b-3p mmu-miR-22-3p mmu-miR-26a-5p mmu-miR-290a-5p mmu-miR-292a-5p mmu-miR-3072-3p mmu-miR-3092-3p mmu-miR-3102-5p mmu-miR-329-3p mmu-miR-339-5p mmu-miR-340-5p mmu-miR-342-3p mmu-miR-362-3p mmu-miR-370-3p mmu-miR-377-3p mmu-miR-3966
mmu-miR-425-5p mmu-miR-466d-5p mmu-miR-466i-3p mmu-miR-466i-5p mmu-miR-466k mmu-miR-466l-5p mmu-miR-466m-3p mmu-miR-466o-3p mmu-miR-467e-5p mmu-miR-467h mmu-miR-495-3p mmu-miR-5125 mmu-miR-690 mmu-miR-98-5p

microRNA set: hematopoietic stem cell proliferation (GO:0071425)
